endodermal cell fate commitment
Macaca mulatta, Gene Ontology annotations

The cell differentiation process that results in commitment of a cell to become part of the endoderm.

Identifier: GO:0001711
Synonyms: endoderm cell fate commitment
Parent terms: is a cell fate commitment involved in formation of primary germ layer; part of endodermal cell differentiation
Child terms with annotated genes: endodermal cell fate specification (2)
Aspect: biological process
Evidence codes: IEA electronic annotation

Genes annotated directly: involved in, IEA (5):
- PAF1 (PAF1 homolog, Paf1/RNA polymerase II complex component)
- LEO1 (RNA polymerase-associated protein LEO1)
- CDC73 (cell division cycle 73)
- CTR9 (CTR9 homolog, Paf1/RNA polymerase II complex component)
- RTF1 (RTF1 homolog, Paf1/RNA polymerase II complex component)

Further genes annotated to more specific terms (2):
- EOMES (eomesodermin)
- SOX17 (SRY-box transcription factor 17)
